immune system development
Bos taurus, Gene Ontology annotations

The process whose specific outcome is the progression of an organismal system whose objective is to provide calibrated responses by an organism to a potential internal or invasive threat, over time, from its formation to the mature structure. A system is a regularly interacting or interdependent group of organs or tissues that work together to carry out a given biological process.

Identifier: GO:0002520
Parent terms: is a immune system process; is a system development; is a animal gross anatomical part developmental process
Child terms with annotated genes: somatic diversification of immune receptors (29); tolerance induction (7); hematopoietic or lymphoid organ development (24)
Aspect: biological process
Evidence codes: IBA biological aspect of ancestor

Genes annotated directly (1):
- GATA3 (GATA binding protein 3): involved in, IBA

Further genes annotated to more specific terms (58):
ACOD1 ADAM17 AICDA AIRE BAP1 BATF CITED2 CTNNBL1 CXCR5 CYREN DCAF1 E1BMK2 EXOSC3 FADD FGF10 FOXE1 FOXJ1 HAND2 HES1 HMCES HMGB1 HMGB2 ICOS LIG4 LRP5
LRRC17 LTBR LYN MCM3AP MLH1 MSH2 NBN NFKBIZ PCID2 PMS2 POLQ PRKDC PTPRC RAG1 RAG2 RET REV1 RIPK3 RNF168 RNF8 SAMHD1 SBDS SHH SMC2 SMC4
TCF21 TCF3 TGFB1 TNFAIP3 TRAF3IP2 YY1 ZBTB1 ZBTB46
